TCF7L2 (part 4 of 4)
Homo sapiens, Harmonizome dataset ENCODE Transcription Factor Targets

transcription factor 7-like 2 (T-cell specific, HMG-box). This gene encodes a high mobility group (HMG) box-containing transcription factor that plays a key role in the Wnt signaling pathway. The protein has been implicated in blood glucose homeostasis. Genetic variants of this gene are associated with increased risk of type 2 diabetes. Several transcript variants encoding multiple different isoforms have been found for this gene.[provided by RefSeq, Oct 2010] (NCBI Entrez Gene Database, 6934)

Link: http://www.ncbi.nlm.nih.gov/gene/6934
Set type: transcription factor
Association: target gene-transcription factor associations by binding of transcription factor near transcription start site of gene
Measurement: transcription factor DNA-binding by ChIP-seq

Genes, continued:
RFFL, RFK, RFPL2, RFT1, RFWD3, RFX1, RFX2, RFX3, RFX4, RFX5, RFX6, RFX7, RFXANK, RFXAP, RGCC, RGL1, RGL2, RGMB, RGN, RGP1, RGS10, RGS16, RGS2, RGS5, RGS9,
RGS9BP, RHBDD1, RHBDD2, RHBDD3, RHBDF2, RHBDL3, RHEB, RHEBL1, RHNO1, RHOA, RHOB, RHOBTB1, RHOBTB2, RHOBTB3, RHOC, RHOD, RHOF, RHOQ, RHOT1, RHOT2, RHOV, RHPN2, RIBC1, RIBC2, RIC8A,
RIC8B, RICTOR, RIF1, RIGI, RILPL2, RIMKLA, RIMKLB, RIMOC1, RIMS2, RIN1, RIN2, RINT1, RIOK1, RIOK2, RIOK3, RIOX1, RIPK2, RIPK4, RIPOR3, RIPPLY2, RITA1, RLF, RLIG1, RLIM, RMC1,
RMDN1, RMDN3, RMI1, RMND1, RMND5A, RMND5B, RMP64, RMRP, RNASE4, RNASEH1, RNASEH2A, RNASEH2B, RNASEH2C, RNASEK, RNASEK-C17orf49, RNASET2, RND1, RND2, RND3, RNF103, RNF103-CHMP3, RNF11, RNF111, RNF113A, RNF114,
RNF115, RNF121, RNF122, RNF123, RNF125, RNF126, RNF128, RNF13, RNF130, RNF135, RNF138, RNF138P1, RNF139, RNF141, RNF144B, RNF145, RNF146, RNF149, RNF150, RNF151, RNF157, RNF166, RNF167, RNF168, RNF169,
RNF170, RNF180, RNF181, RNF182, RNF185, RNF187, RNF19A, RNF19B, RNF2, RNF20, RNF207, RNF213, RNF214, RNF216, RNF216P1, RNF217-AS1, RNF220, RNF223, RNF224, RNF24, RNF25, RNF26, RNF31, RNF34, RNF38,
RNF39, RNF4, RNF40, RNF41, RNF43, RNF44, RNF5P1, RNF6, RNF7, RNF8, RNFT1, RNFT2, RNGTT, RNH1, RNLS, RNMT, RNPC3, RNPEP, RNPS1, RNU11, RNU12, RNU4ATAC, RNU6ATAC, RO60, ROBO2,
ROCK1, ROCK1P1, ROCK2, ROGDI, ROM1, ROMO1, ROPN1B, ROPN1L, ROR1, ROR2, RORC, RP1L1, RP2, RP9, RP9P, RPA1, RPA2, RPA3, RPAIN, RPAP1, RPAP2, RPE, RPF1, RPF2, RPGR,
RPGRIP1L, RPIA, RPL10, RPL10A, RPL11, RPL12, RPL13, RPL13A, RPL13AP5, RPL14, RPL15, RPL17, RPL17-C18orf32, RPL18, RPL19, RPL19P12, RPL21, RPL21P28, RPL22, RPL22L1, RPL23, RPL23A, RPL24, RPL26, RPL26L1,
RPL27, RPL27A, RPL28, RPL29, RPL3, RPL30, RPL31, RPL32, RPL32P3, RPL34, RPL35, RPL35A, RPL36, RPL36A, RPL36A-HNRNPH2, RPL36AL, RPL37, RPL37A, RPL38, RPL39, RPL39L, RPL4, RPL41, RPL5, RPL6,
RPL7, RPL7A, RPL7L1, RPL9, RPLP0, RPLP1, RPLP2, RPN1, RPN2, RPP14, RPP25, RPP25L, RPP30, RPP38, RPP38-DT, RPP40, RPPH1, RPRD1A, RPRD1B, RPRD2, RPRM, RPS10, RPS10-NUDT3, RPS11, RPS12,
RPS13, RPS14, RPS15, RPS15A, RPS16, RPS19, RPS19BP1, RPS2, RPS20, RPS23, RPS24, RPS25, RPS26, RPS26P11, RPS27, RPS27A, RPS27L, RPS28, RPS29, RPS3, RPS3A, RPS4X, RPS5, RPS6, RPS6KA1,
RPS6KA3, RPS6KA4, RPS6KA5, RPS6KB1, RPS6KB2, RPS6KC1, RPS7, RPS8, RPS9, RPSA, RPSA2, RPSAP52, RPTOR, RPUSD2, RPUSD3, RPUSD4, RRAGA, RRAGB, RRAGC, RRAS, RRBP1, RREB1, RRM1, RRM2, RRM2B,
RRN3, RRN3P1, RRN3P2, RRN3P3, RRP1, RRP12, RRP15, RRP1B, RRP36, RRP7A, RRP8, RRP9, RRS1, RSAD1, RSAD2, RSBN1, RSBN1L, RSF1, RSL1D1, RSL24D1, RSPH14, RSPH3, RSPH4A, RSPRY1, RSRC1,
RSRC2, RSRP1, RSU1, RTCA, RTCB, RTEL1, RTEL1-TNFRSF6B, RTKN, RTKN2, RTL10, RTL6, RTL8A, RTL8B, RTL8C, RTN3, RTN4, RTN4IP1, RTN4RL1, RTN4RL2, RTRAF, RTTN, RUBCN, RUFY1, RUFY2, RUFY3,
RUMY4, RUNDC1, RUNDC3B, RUNX1, RUNX1-IT1, RUNX3, RUSC1-AS1, RUSC2, RUSF1, RUVBL1, RUVBL2, RWDD1, RWDD2A, RWDD2B, RWDD3, RWDD4, RXFP3, RXFP4, RXRA, RXYLT1, RYBP, RYK, S100A1, S100A10, S100A11,
S100A12, S100A13, S100A14, S100A16, S100A2, S100A3, S100A4, S100A5, S100A6, S100A8, S100P, S100PBP, SAA3P, SAA4, SAAL1, SAC3D1, SACK1A, SACK1B, SACK1C, SACK1D, SACK1G, SACK1H, SACM1L, SAE1, SAFB,
SAFB2, SALL4, SAMD1, SAMD10, SAMD11, SAMD12, SAMD12-AS1, SAMD13, SAMD15, SAMD4A, SAMD4B, SAMD5, SAMD8, SAMD9, SAMHD1, SAMM50, SANBR, SAP130, SAP18, SAP30, SAP30BP, SAP30L, SAPCD2, SAR1A, SAR1B,
SARAF, SARM1, SARNP, SARS1, SARS2, SART1, SART3, SASH1, SASS6, SAT1, SAT2, SAV1, SAXO2, SAXO6, SAYSD1, SBDS, SBDSP1, SBF2, SBK1, SC5D, SCAF1, SCAF11, SCAF4, SCAF8, SCAI,
SCAMP1, SCAMP3, SCAMP5, SCAND1, SCAND2P, SCAP, SCARA3, SCARB1, SCARB2, SCARNA13, SCARNA16, SCARNA17, SCARNA2, SCARNA27, SCARNA6, SCARNA7, SCCPDH, SCD, SCFD1, SCFD2, SCG2, SCGB1D2, SCLT1, SCLY, SCMH1,
SCML1, SCML2, SCN3A, SCN4A, SCN4B, SCN7A, SCN8A, SCNM1, SCNN1A, SCO1, SCO2, SCP2, SCRIB, SCRN1, SCRN2, SCRN3, SCRT1, SCRT2, SCT, SCYL2, SCYL3, SDAD1, SDC1, SDC2, SDC4,
SDCBP, SDCCAG8, SDE2, SDF2, SDF2L1, SDF4, SDHA, SDHAF1, SDHAF2, SDHAF3, SDHAF4, SDHAP1, SDHAP2, SDHAP3, SDHC, SDHD, SDK1, SDK2, SDR16C5, SDR39U1, SDSL, SEC11A, SEC11C, SEC13, SEC14L1,
SEC14L2, SEC16A, SEC22A, SEC22B, SEC22C, SEC23A, SEC23B, SEC23IP, SEC24A, SEC24B, SEC24B-AS1, SEC24C, SEC24D, SEC31A, SEC61A1, SEC61G, SEC62, SEC63, SECISBP2, SECISBP2L, SECTM1, SEH1L, SEL1L, SEL1L2, SELENBP1,
SELENOF, SELENOH, SELENOI, SELENOK, SELENOP, SELENOT, SELENOW, SELPLG, SEM1, SEMA3A, SEMA3B, SEMA3C, SEMA3E, SEMA4B, SEMA4C, SEMA4F, SEMA4G, SEMA6A, SEMA7A, SENP1, SENP2, SENP3, SENP3-EIF4A1, SENP5, SENP6,
SENP7, SEPHS1, SEPHS2, SEPSECS, SEPTIN1, SEPTIN10, SEPTIN11, SEPTIN12, SEPTIN2, SEPTIN6, SEPTIN7, SEPTIN7P2, SEPTIN9, SERAC1, SERBP1, SERF2, SERF2-C15ORF63, SERINC1, SERINC3, SERINC5, SERP1, SERPINA1, SERPINA11, SERPINA3, SERPINA7,
SERPINB1, SERPINB5, SERPINB6, SERPINB8, SERPINB9, SERPIND1, SERPINE1, SERPINE2, SERPINH1, SERPINI1, SERTAD1, SERTAD2, SERTAD3, SERTAD4, SERTAD4-AS1, SESN1, SESN2, SESTD1, SETBP1, SETD1A, SETD1B, SETD2, SETD3, SETD4, SETD5,
SETD6, SETD7, SETD9, SETDB1, SETDB2, SETMAR, SETX, SEZ6L2, SF1, SF3A1, SF3A2, SF3A3, SF3B1, SF3B2, SF3B3, SF3B4, SF3B5, SF3B6, SFI1, SFMBT1, SFN, SFPQ, SFR1, SFSWAP, SFT2D1,
SFT2D2, SFT2D3, SFTA1P, SFTA3, SFTPA2, SFTPC, SFXN2, SFXN3, SFXN4, SFXN5, SGCE, SGF29, SGK3, SGMS1, SGMS2, SGO1, SGO2, SGPL1, SGPP1, SGSM2, SGTA, SGTB, SH2B1, SH2B3, SH2D3A,
SH2D4A, SH2D4B, SH2D5, SH2D6, SH3BGR, SH3BGRL, SH3BGRL2, SH3BGRL3, SH3BP1, SH3GL1, SH3GL2, SH3GLB1, SH3GLB2, SH3KBP1, SH3PXD2A, SH3PXD2B, SH3RF1, SH3RF2, SH3TC2, SH3YL1, SHANK1, SHARPIN, SHB, SHBG, SHC1,
SHC2, SHC3, SHC4, SHCBP1L, SHF, SHFL, SHH, SHISA3, SHISAL2B, SHKBP1, SHLD2, SHMT1, SHMT2, SHOC2, SHOX2, SHPRH, SHQ1, SHROOM1, SHTN1, SIAH1, SIAH2, SIDT1, SIDT2, SIGIRR, SIGLEC5,
SIGMAR1, SIK1, SIK2, SIKE1, SIL1, SIM2, SIN3A, SIN3B, SINHCAF, SIPA1, SIPA1L3, SIRAL1, SIRT1, SIRT2, SIRT3, SIRT4, SIRT5, SIRT6, SIVA1, SIX1, SIX2, SIX4, SIX5, SKA1, SKA2,
SKA3, SKAP2, SKI, SKIC3, SKIDA1, SKIL, SKP1, SKP2, SLAIN1, SLAIN2, SLBP, SLC10A3, SLC10A5, SLC10A7, SLC11A2, SLC12A2, SLC12A3, SLC12A4, SLC12A5, SLC12A6, SLC12A7, SLC12A9, SLC13A2, SLC13A4, SLC15A4,
SLC16A1, SLC16A10, SLC16A11, SLC16A12, SLC16A13, SLC16A14, SLC16A3, SLC16A4, SLC16A5, SLC16A6, SLC16A9, SLC17A2, SLC17A5, SLC17A7, SLC18B1, SLC19A1, SLC19A2, SLC1A1, SLC1A3, SLC1A4, SLC1A5, SLC20A1, SLC20A2, SLC22A15, SLC22A23,
SLC22A3, SLC22A4, SLC22A5, SLC22A8, SLC23A1, SLC25A1, SLC25A10, SLC25A11, SLC25A12, SLC25A13, SLC25A14, SLC25A15, SLC25A16, SLC25A19, SLC25A20, SLC25A21, SLC25A22, SLC25A23, SLC25A24, SLC25A25, SLC25A27, SLC25A28, SLC25A29, SLC25A3, SLC25A30,
SLC25A32, SLC25A35, SLC25A36, SLC25A37, SLC25A38, SLC25A39, SLC25A4, SLC25A40, SLC25A42, SLC25A44, SLC25A45, SLC25A46, SLC25A48, SLC25A5, SLC25A5-AS1, SLC25A51, SLC25A53, SLC25A6, SLC26A1, SLC26A2, SLC26A4, SLC26A5, SLC26A6, SLC26A9, SLC27A2,
SLC27A3, SLC27A4, SLC29A1, SLC29A2, SLC29A3, SLC2A1, SLC2A13, SLC2A4, SLC2A4RG, SLC2A8, SLC30A1, SLC30A10, SLC30A2, SLC30A3, SLC30A4, SLC30A5, SLC30A6, SLC30A7, SLC30A8, SLC30A9, SLC31A1, SLC33A1, SLC33A2, SLC35A1, SLC35A2,
SLC35A3, SLC35A4, SLC35A5, SLC35B1, SLC35B2, SLC35B3, SLC35B4, SLC35C1, SLC35D1, SLC35D2, SLC35D4, SLC35E1, SLC35E2A, SLC35E2B, SLC35E3, SLC35E4, SLC35F2, SLC35F3, SLC35F5, SLC35F6, SLC35G1, SLC35G2, SLC35G6, SLC36A1, SLC36A2,
SLC36A4, SLC37A3, SLC37A4, SLC38A1, SLC38A10, SLC38A2, SLC38A5, SLC38A6, SLC38A8, SLC38A9, SLC39A1, SLC39A10, SLC39A11, SLC39A13, SLC39A14, SLC39A3, SLC39A6, SLC39A8, SLC39A9, SLC3A1, SLC3A2, SLC41A1, SLC43A1, SLC43A2, SLC43A3,
SLC44A1, SLC45A3, SLC45A4, SLC46A3, SLC49A4, SLC4A11, SLC4A1AP, SLC4A2, SLC4A3, SLC4A8, SLC50A1, SLC52A2, SLC5A1, SLC5A11, SLC5A2, SLC5A5, SLC5A6, SLC60A2, SLC61A1, SLC66A1, SLC66A3, SLC67A1, SLC68A1, SLC6A14, SLC6A15,
SLC6A17, SLC6A3, SLC6A6, SLC6A9, SLC71A1, SLC75A1, SLC7A1, SLC7A11, SLC7A2, SLC7A5, SLC7A5P1, SLC7A5P2, SLC7A6, SLC7A6OS, SLC8B1, SLC9A1, SLC9A2, SLC9A3-OT1, SLC9A5, SLC9A6, SLC9A7, SLC9A8, SLC9A9, SLC9B1, SLC9B2,
SLC9D1, SLCO1B3, SLCO2A1, SLCO3A1, SLCO4A1, SLCO5A1, SLEAR, SLF1, SLF2, SLFN11, SLFN12, SLFN5, SLIRP, SLIRP-OT1, SLIT1, SLITRK1, SLITRK2, SLITRK3, SLITRK4, SLITRK5, SLK, SLMAP, SLMO2-ATP5E, SLN, SLPI,
SLTM, SLU7, SLX4, SLX4IP, SLX9, SMAD1, SMAD2, SMAD3, SMAD4, SMAD5, SMAD5-AS1, SMAD6, SMAD7, SMAGP, SMAP1, SMARCA1, SMARCA2, SMARCA4, SMARCA5, SMARCAD1, SMARCAL1, SMARCB1, SMARCC1, SMARCC2, SMARCD1,
SMARCD2, SMARCE1, SMC1A, SMC1B, SMC2, SMC3, SMC4, SMC5, SMC6, SMCHD1, SMCO4, SMCR8, SMDT1, SMG1, SMG5, SMG7, SMG7-AS1, SMG8, SMG9, SMIM10, SMIM11, SMIM12, SMIM13, SMIM14, SMIM15,
SMIM19, SMIM20, SMIM26, SMIM29, SMIM3, SMIM7, SMIM8, SMNDC1, SMOC1, SMPD1, SMPD2, SMPD3, SMPD4, SMPDL3A, SMPDL3B, SMR3B, SMS, SMTN, SMTNL1, SMU1, SMUG1, SMURF2, SMYD2, SMYD4, SMYD5,
SNAI1, SNAI2, SNAI3, SNAP25, SNAP29, SNAP47, SNAP91, SNAPC2, SNAPC3, SNAPC4, SNAPC5, SNAR-B1, SNAR-B2, SNAR-C3, SNAR-F, SNAR-G1, SNAR-G2, SNAR-I, SNCG, SND1, SNF8, SNHG1, SNHG10, SNHG11, SNHG12,
SNHG15, SNHG20, SNHG28, SNHG29, SNHG3, SNHG32, SNHG5, SNHG6, SNHG7, SNHG8, SNHG9, SNIP1, SNORA10, SNORA11B, SNORA13, SNORA14B, SNORA16A, SNORA17A, SNORA17B, SNORA21, SNORA24, SNORA25, SNORA26, SNORA32, SNORA36B,
SNORA3A, SNORA44, SNORA48, SNORA50C, SNORA57, SNORA6, SNORA63, SNORA64, SNORA67, SNORA70, SNORA70F, SNORA71D, SNORA71E, SNORA78, SNORA7A, SNORA80B, SNORA81, SNORA84, SNORA9, SNORD101, SNORD104, SNORD105, SNORD110, SNORD114-1, SNORD114-2,
SNORD114-3, SNORD116-18, SNORD116-20, SNORD116-21, SNORD116-8, SNORD124, SNORD12B, SNORD12C, SNORD139, SNORD15A, SNORD18A, SNORD1C, SNORD2, SNORD22, SNORD24, SNORD25, SNORD26, SNORD27, SNORD28, SNORD29, SNORD30, SNORD31, SNORD35B, SNORD36B, SNORD38A,
SNORD38B, SNORD42A, SNORD42B, SNORD43, SNORD44, SNORD45A, SNORD45B, SNORD45C, SNORD46, SNORD47, SNORD48, SNORD49A, SNORD49B, SNORD4A, SNORD4B, SNORD50A, SNORD50B, SNORD54, SNORD55, SNORD58A, SNORD58B, SNORD58C, SNORD59A, SNORD60, SNORD61,
SNORD63, SNORD66, SNORD68, SNORD72, SNORD74, SNORD75, SNORD76, SNORD77, SNORD78, SNORD81, SNORD83A, SNORD83B, SNORD87, SNRK, SNRNP200, SNRNP25, SNRNP27, SNRNP35, SNRNP40, SNRNP48, SNRNP70, SNRPA, SNRPA1, SNRPB, SNRPB2,
SNRPC, SNRPD1, SNRPD2, SNRPD3, SNRPE, SNRPF, SNRPG, SNTA1, SNTB2, SNU13, SNUPN, SNURF, SNW1, SNX1, SNX10, SNX11, SNX12, SNX13, SNX14, SNX15, SNX16, SNX17, SNX18, SNX19, SNX2,
SNX21, SNX22, SNX24, SNX25, SNX27, SNX29, SNX3, SNX30, SNX33, SNX4, SNX5, SNX6, SNX7, SNX9, SOAT1, SOAT2, SOBP, SOCS1, SOCS2, SOCS3, SOCS4, SOCS5, SOCS6, SOCS7, SOD2,
SON, SORBS1, SORL1, SOS1, SOS2, SOWAHB, SOWAHC, SOX11, SOX12, SOX13, SOX14, SOX17, SOX18, SOX4, SOX5, SOX7, SOX8, SOX9, SP1, SP100, SP2, SP3, SP4, SP5, SP8,
SP9, SPA17, SPACA5, SPACA6, SPAG1, SPAG16, SPAG4, SPAG5, SPAG5-AS1, SPAG7, SPAG8, SPAG9, SPARCL1, SPART-AS1, SPAST, SPATA12, SPATA13, SPATA17, SPATA2, SPATA24, SPATA2L, SPATA32, SPATA33, SPATA45, SPATS1,
SPATS2, SPATS2L, SPC24, SPC25, SPCS1, SPCS2, SPCS3, SPDL1, SPECC1, SPECC1L, SPEF1, SPEF2, SPEN, SPEN-AS1, SPG11, SPG21, SPG7, SPHK1, SPHK2, SPIC, SPICE1, SPIN1, SPIN3, SPIN4, SPINDOC,
SPINK4, SPINT1, SPINT2, SPIRE1, SPIRE2, SPMIP10, SPNS1, SPON2, SPOP, SPOPL, SPOUT1, SPPL2A, SPR, SPRED1, SPRED2, SPRING1, SPRR1A, SPRTN, SPRY1, SPRY2, SPRY4, SPRYD3, SPRYD4, SPRYD7, SPSB1,
SPSB2, SPSB3, SPTAN1, SPTB, SPTBN1, SPTBN4, SPTBN5, SPTLC2, SPTSSA, SPTSSB, SPTY2D1, SPX, SQLE, SQOR, SQSTM1, SRA1, SRARP, SRBD1, SRC, SRCAP, SRCIN1, SRD5A1, SRD5A3, SREBF1, SREBF2,
SREK1, SREK1IP1, SRF, SRFBP1, SRGAP1, SRGAP2B, SRGAP3, SRGN, SRI, SRM, SRP14, SRP19, SRP54, SRP68, SRP72, SRP9, SRPK1, SRPK3, SRPRA, SRPX2, SRRD, SRRM1, SRRM2, SRRM3, SRRT,
SRSF1, SRSF10, SRSF11, SRSF2, SRSF3, SRSF4, SRSF5, SRSF6, SRSF7, SRSF8, SRSF9, SRXN1, SS18, SS18L1, SSB, SSBP1, SSBP2, SSBP3, SSBP4, SSC5D, SSH1, SSH2, SSH3, SSNA1, SSPN,
SSR1, SSR2, SSR3, SSR4, SSR4P1, SSTR1, SSTR4, SSU72, SSUH2, SSX2IP, ST13, ST20, ST20-AS1, ST20-MTHFS, ST3GAL1, ST3GAL2, ST3GAL3, ST3GAL4, ST3GAL5, ST3GAL6, ST6GAL1, ST6GALNAC1, ST6GALNAC2, ST6GALNAC3, ST6GALNAC4,
ST6GALNAC6, ST7, ST7-AS1, ST7-OT4, ST7L, ST8SIA4, STAC, STAG1, STAG2, STAG3L4, STAM, STAM2, STAMBP, STAMBPL1, STARD10, STARD3, STARD3NL, STARD4, STARD5, STARD7, STARD9, STAT1, STAT2, STAT3, STAT4,
STAT5A, STAT5B, STAT6, STAU2, STBD1, STC1, STC2, STEAP1B, STEAP2, STEAP4, STEEP1, STIL, STIM1, STIM2, STING1, STIP1, STK10, STK11IP, STK16, STK17A, STK17B, STK24, STK25, STK26, STK3,
STK32C, STK35, STK36, STK38, STK38L, STK39, STK4, STK40, STKLD1, STMN1, STMN3, STMP1, STN1, STOM, STOML1, STOML2, STOX1, STPG1, STPG2, STRA13, STRA6, STRA8, STRADA, STRADB, STRAP,
STRBP, STRIP1, STRN, STRN3, STS, STT3A, STT3B, STUB1, STUM, STX10, STX11, STX12, STX16, STX16-NPEPL1, STX17, STX18, STX19, STX1A, STX1B, STX2, STX3, STX5, STX6, STX7, STX8,
STXBP3, STXBP4, STXBP5, STYK1, STYX, STYXL1, SUB1, SUCLA2, SUCLG1, SUCLG2, SUCO, SUDS3, SUFU, SUGCT, SUGP1, SUGP2, SUGT1, SULF2, SULT2A1, SULT2B1, SULT4A1, SULT6B1, SUMF1, SUMF2, SUMO2,
SUN1, SUN2, SUOX, SUPT16H, SUPT20H, SUPT3H, SUPT4H1, SUPT5H, SUPT6H, SUPT7L, SUPV3L1, SURF4, SURF6, SUSD1, SUSD6, SUV39H1, SUV39H2, SUZ12, SUZ12P1, SV2B, SVIL, SVIP, SWAP70, SWI5, SWSAP1,
SWT1, SYAP1, SYBU, SYCE2, SYCP2L, SYDE2, SYF2, SYMPK, SYN1, SYNC, SYNCRIP, SYNE2, SYNE4, SYNGAP1, SYNGR2, SYNGR4, SYNJ1, SYNJ2, SYNM, SYNPO2, SYNRG, SYP, SYPL1, SYS1, SYS1-DBNDD2,
SYT1, SYT12, SYT15, SYT7, SYT9, SYTL2, SYTL5, SYVN1, SZRD1, SZT2, TAAR2, TAB1, TAB2, TAB3, TACC3, TACO1, TACR2, TACSTD2, TADA1, TADA2A, TADA3, TAF1, TAF10, TAF11, TAF12,
TAF13, TAF15, TAF1A, TAF1B, TAF1D, TAF2, TAF3, TAF4B, TAF5, TAF5L, TAF6, TAF6L, TAF7, TAF8, TAF9, TAF9B, TAFAZZIN, TAGLN2, TAGLN3, TAMM41, TANC1, TANK, TAOK1, TAOK2, TAOK3,
TAPT1, TARBP1, TARBP2, TARDBP, TARS1, TARS2, TAS1R1, TAS1R3, TAS2R13, TASOR, TASOR2, TASP1, TATDN1, TATDN2, TATDN3, TAX1BP1, TAX1BP3, TBC1D10B, TBC1D10C, TBC1D12, TBC1D13, TBC1D14, TBC1D15, TBC1D16, TBC1D17,
TBC1D19, TBC1D2, TBC1D20, TBC1D22A, TBC1D22B, TBC1D23, TBC1D24, TBC1D25, TBC1D2B, TBC1D31, TBC1D32, TBC1D4, TBC1D5, TBC1D7, TBC1D8, TBC1D8B, TBC1D9, TBCA, TBCB, TBCC, TBCCD1, TBCD, TBCE, TBCEL, TBCK,
TBK1, TBKBP1, TBL1X, TBL1XR1, TBL2, TBL3, TBP, TBPL1, TBR1, TBX18, TBX2, TBX3, TBX6, TBXA2R, TBXAS1, TBXT, TCAF1, TCAIM, TCEA1, TCEA3, TCEAL1, TCEAL3, TCEAL5, TCEAL8, TCEANC,
TCEANC2, TCERG1, TCF12, TCF21, TCF25, TCF3, TCF7, TCF7L1, TCF7L2, TCHHL1, TCHP, TCIM, TCIRG1, TCL1B, TCOF1, TCP1, TCP11L1, TCP11L2, TCTA, TCTN3, TDG, TDP1, TDP2, TDRD3, TDRD7,
TDRD9, TDRKH, TEAD1, TEAD2, TEAD3, TEAD4, TEC, TECPR1, TECPR2, TECR, TEDC1, TEDC2, TEF, TEFM, TEKTIP1, TELO2, TEN1, TEN1-CDK3, TENT2, TENT4A, TENT4B, TENT5A, TENT5B, TENT5C, TEP1,
TEPSIN, TERC, TERF1, TERF2, TERF2IP, TES, TESC, TESK1, TET2, TEX10, TEX12, TEX14, TEX2, TEX22, TEX261, TEX264, TEX30, TEX9, TFAM, TFAP2A, TFAP2C, TFAP4, TFB1M, TFB2M, TFCP2,
TFCP2L1, TFDP2, TFE3, TFEB, TFF1, TFF3, TFG, TFIP11, TFPI, TFPT, TFRC, TGDS, TGFA, TGFB1, TGFB2, TGFB3, TGFBR1, TGFBR2, TGFBRAP1, TGIF2, TGIF2-RAB5IF, TGM2, TGM5, TGOLN2, TGS1,
THADA, THAP1, THAP10, THAP11, THAP12, THAP2, THAP3, THAP4, THAP5, THAP6, THAP7, THAP7-AS1, THAP8, THAP9, THBD, THBS1, THBS3, THEM4, THEM6, THG1L, THNSL1, THOC1, THOC2, THOC5, THOC6,
THOC7, THOP1, THRAP3, THRB, THRSP, THSD1P1, THSD7A, THUMPD1, THUMPD3, THYN1, TIA1, TIAL1, TIAM1, TICAM2, TICRR, TIFA, TIGAR, TIGD1, TIGD2, TIGD4, TIGD5, TIGD6, TIGD7, TIMCC, TIMELESS,
TIMM10, TIMM10B, TIMM13, TIMM17A, TIMM17B, TIMM21, TIMM22, TIMM29, TIMM44, TIMM50, TIMM8A, TIMM8B, TIMM9, TIMMDC1, TIMP1, TIMP2, TINAGL1, TINCR, TINF2, TIPARP, TIPARP-AS1, TIPE1, TIPE2, TIPIN, TIPRL,
TIRAP, TJP1, TJP2, TJP3, TK1, TK2, TKFC, TKT, TLCD1, TLCD4-RWDD3, TLCD5, TLE1, TLE2, TLE3, TLE4, TLE5, TLE6, TLK2, TLL2, TLN1, TLN2, TLNRD1, TLR2, TLR3, TLX3,
TM2D1, TM2D2, TM4SF1, TM4SF18, TM4SF19, TM4SF19-DYNLT2B, TM4SF4, TM7SF2, TM7SF3, TM9SF1, TM9SF2, TM9SF3, TM9SF4, TMA16, TMA7, TMBIM4, TMBIM6, TMC5, TMC7, TMCO1, TMCO4, TMCO6, TMED1, TMED10, TMED2,
TMED4, TMED5, TMED6, TMED7, TMED7-TICAM2, TMED8, TMED9, TMEFF1, TMEM101, TMEM102, TMEM105, TMEM106B, TMEM106C, TMEM107, TMEM109, TMEM11, TMEM115, TMEM116, TMEM117, TMEM120B, TMEM123, TMEM126A, TMEM126B, TMEM127, TMEM128,
TMEM129, TMEM131, TMEM131L, TMEM132A, TMEM134, TMEM135, TMEM138, TMEM139, TMEM140, TMEM141, TMEM143, TMEM144, TMEM147, TMEM14A, TMEM14B, TMEM14C, TMEM150A, TMEM158, TMEM160, TMEM161A, TMEM161B, TMEM164, TMEM165, TMEM167A, TMEM167B,
TMEM168, TMEM169, TMEM17, TMEM170A, TMEM170B, TMEM175, TMEM177, TMEM179B, TMEM18, TMEM181, TMEM183A, TMEM183BP, TMEM184A, TMEM184B, TMEM184C, TMEM185B, TMEM186, TMEM187, TMEM192, TMEM198, TMEM198B, TMEM200B, TMEM201, TMEM203, TMEM204,
TMEM205, TMEM208, TMEM209, TMEM212, TMEM214, TMEM216, TMEM217, TMEM219, TMEM222, TMEM223, TMEM229A, TMEM230, TMEM231, TMEM237, TMEM238, TMEM242, TMEM243, TMEM245, TMEM248, TMEM25, TMEM250, TMEM255A, TMEM256, TMEM256-PLSCR3, TMEM258,
TMEM259, TMEM26, TMEM260, TMEM263, TMEM267, TMEM268, TMEM278, TMEM33, TMEM37, TMEM38A, TMEM38B, TMEM39A, TMEM39B, TMEM41A, TMEM41B, TMEM42, TMEM43, TMEM44, TMEM45A, TMEM45B, TMEM47, TMEM50A, TMEM50B, TMEM51, TMEM51-AS1,
TMEM52, TMEM52B, TMEM59, TMEM59L, TMEM60, TMEM62, TMEM63A, TMEM63B, TMEM64, TMEM65, TMEM67, TMEM68, TMEM69, TMEM70, TMEM72-AS1, TMEM79, TMEM80, TMEM87A, TMEM87B, TMEM91, TMEM94, TMEM97, TMEM98, TMEM9B, TMF1,
TMLHE, TMOD1, TMOD3, TMPO, TMPPE, TMPRSS3, TMPRSS4, TMPRSS9, TMSB10, TMSB4X, TMTC1, TMTC2, TMTC3, TMTC4, TMUB1, TMUB2, TMX1, TMX2, TMX2-CTNND1, TMX3, TMX4, TNC, TNFAIP1, TNFAIP3, TNFAIP8,
TNFAIP8L2-SCNM1, TNFRSF10A, TNFRSF10A-DT, TNFRSF10B, TNFRSF10D, TNFRSF11A, TNFRSF11B, TNFRSF12A, TNFRSF18, TNFRSF19, TNFRSF1A, TNFRSF21, TNFSF13, TNFSF15, TNFSF9, TNIK, TNIP1, TNIP3, TNK2, TNKS, TNKS2, TNNI3, TNPO1, TNPO2, TNPO3,
TNRC18, TNRC6A, TNRC6B, TNS2, TNS3, TNS4, TOB1, TOB2, TOB2P1, TOE1, TOGARAM1, TOLLIP, TOM1, TOM1L1, TOMM20, TOMM22, TOMM34, TOMM40, TOMM40L, TOMM5, TOMM6, TOMM7, TOMM70, TOP1, TOP2A,
TOP2B, TOP3A, TOP3B, TOP6BL, TOPBP1, TOPORS, TOR1A, TOR1AIP1, TOR1AIP2, TOR2A, TOR3A, TOR4A, TOX2, TOX4, TP53, TP53BP1, TP53BP2, TP53I13, TP53I3, TP53INP1, TP53INP2, TP53RK, TP53TG1, TP63, TPBG,
TPCN1, TPD52, TPD52L1, TPD52L2, TPGS1, TPGS2, TPI1P2, TPK1, TPM2, TPM3, TPM4, TPMT, TPP2, TPR, TPRA1, TPRKB, TPRN, TPSG1, TPST1, TPT1, TPX2, TRA2A, TRA2B, TRABD2A, TRADD,
TRAF2, TRAF3IP2, TRAF3IP2-AS1, TRAF4, TRAF5, TRAF6, TRAF7, TRAFD1, TRAK2, TRAM1, TRAM1L1, TRAM2, TRANK1, TRAP1, TRAPPC1, TRAPPC10, TRAPPC11, TRAPPC12, TRAPPC13, TRAPPC14, TRAPPC2, TRAPPC2B, TRAPPC3, TRAPPC3L, TRAPPC4,
TRAPPC5, TRAPPC6A, TRAPPC6B, TRAPPC8, TRAPPC9, TRDMT1, TREML4, TRERF1, TREX1, TRIAP1, TRIB1, TRIB2, TRIB3, TRIM11, TRIM13, TRIM14, TRIM15, TRIM2, TRIM21, TRIM23, TRIM24, TRIM25, TRIM3, TRIM32, TRIM33,
TRIM34, TRIM35, TRIM37, TRIM4, TRIM44, TRIM45, TRIM46, TRIM47, TRIM5, TRIM59, TRIM6, TRIM6-TRIM34, TRIM65, TRIM67, TRIM68, TRIM72, TRIM8, TRIM9, TRIO, TRIP10, TRIP11, TRIP12, TRIP13, TRIP4, TRIP6,
TRIQK, TRIR, TRIT1, TRMO, TRMT1, TRMT10A, TRMT10B, TRMT10C, TRMT11, TRMT112, TRMT13, TRMT1L, TRMT2A, TRMT2B, TRMT44, TRMT5, TRMT6, TRMT61B, TRMU, TRNAU1AP, TRNT1, TRPA1, TRPC1, TRPC4AP, TRPM6,
TRPM7, TRPS1, TRPT1, TRRAP, TRUB1, TRUB2, TSACC, TSC1, TSC2, TSC22D1, TSC22D2, TSC22D3, TSC22D4, TSEN15, TSEN2, TSEN34, TSEN54, TSFM, TSG101, TSGA10, TSHZ1, TSHZ2, TSHZ3, TSKU, TSLIG2,
TSLIG3A, TSLIG3B, TSLIG3C, TSN, TSNARE1, TSNAX, TSNAX-DISC1, TSNAXIP1, TSPAN1, TSPAN12, TSPAN13, TSPAN14, TSPAN15, TSPAN17, TSPAN19, TSPAN4, TSPAN5, TSPAN8, TSPEAR, TSPO2, TSPYL1, TSPYL2, TSPYL4, TSPYL5, TSR1,
TSR2, TSR3, TSSC4, TSSK6, TST, TSTD2, TTBK2, TTC1, TTC12, TTC13, TTC14, TTC16, TTC17, TTC19, TTC21A, TTC21B, TTC23, TTC23L, TTC28, TTC3, TTC31, TTC32, TTC33, TTC38, TTC39C,
TTC4, TTC41P, TTC5, TTC7A, TTC8, TTC9, TTC9B, TTC9C, TTF1, TTF2, TTI1, TTI2, TTK, TTLL1, TTLL11, TTLL12, TTLL13, TTLL3, TTLL5, TTLL7, TTPAL, TTYH2, TTYH3, TUBA1A, TUBA1B,
TUBA1C, TUBA4A, TUBA4B, TUBB1, TUBB2A, TUBB2B, TUBB3, TUBB4B, TUBB6, TUBD1, TUBE1, TUBG1, TUBG2, TUBGCP3, TUBGCP4, TUBGCP5, TUBGCP6, TUFM, TUFT1, TUG1, TULP2, TULP3, TUSC1, TUSC2, TUT1,
TWF1, TWF2, TWNK, TWSG1, TXLNA, TXLNG, TXLNGY, TXN, TXNDC11, TXNDC12, TXNDC15, TXNDC16, TXNDC17, TXNDC5, TXNDC9, TXNIP, TXNL1, TXNL4A, TXNL4B, TXNRD1, TYK2, TYMP, TYMS, TYMSOS, TYRO3,
TYSND1, TYW1, TYW1B, TYW2, TYW3, TYW5, U2AF1, U2AF1L4, U2AF2, U2SURP, UACA, UAP1, UAP1L1, UBA1, UBA2, UBA3, UBA52, UBAC1, UBAC2, UBAC2-AS1, UBALD1, UBALD2, UBAP1, UBAP2, UBAP2L,
UBASH3B, UBB, UBC, UBE2A, UQCC5, UQCC6, USF3, UTP25, VCF1, VCF2, VIRMA, VMA12, VMA22, VPS26C, VPS35L, VPS50, VSIR, WASHC4, WASHC5, WDCP, XTBD1, YJU2, YWHAH-AS1, ZBED11, ZFTA,
ZNF875, ZNRD2
